Organism: Xenopus tropicalis
Source: Alliance of Genome Resources disease annotations
Evidence codes: IEA electronic annotation

Associated genes (3):
- abat (4-aminobutyrate aminotransferase): implicated via orthology, IEA based on Abat (Rno)
- kcnj10 (potassium inwardly rectifying channel subfamily J member 10): marker via orthology, IEA based on Kcnj10 (Rno)
- trpv1 (transient receptor potential cation channel, subfamily V, member 1): implicated via orthology, IEA based on Trpv1 (Rno)

Disease: reflex epilepsy
A variable age at onset electroclinical syndrome that is consistently induced by identifiable and objective-specific triggers, which may be an afferent stimulus or by the patient's own activity.
Identifier: DOID:2548
Synonyms: AGS; cursive epilepsy; Cursive Reflex Epilepsy (Running); Decision Making Reflex Epilepsy; eating-induced epilepsies; Eating Induced Epilepsy
Parent terms: is a variable age at onset electroclinical syndrome
